PD231555
Homo sapiens, Probes & Drugs

Targets (4):
- TGR: biochemical pActivity 4.6
- TP53 (tumor protein p53): biochemical pActivity 4.5
- MAPT (microtubule associated protein tau): biochemical pActivity 4.9
- THRB (thyroid hormone receptor beta): biochemical pActivity 5.95
